A band
Gallus gallus, Gene Ontology annotations

The dark-staining region of a sarcomere, in which myosin thick filaments are present; the center is traversed by the paler H zone, which in turn contains the M line.

Identifier: GO:0031672
Synonyms: A disc; anisotropic disc; Q disc; transverse disc
Parent terms: is a cellular anatomical structure; part of sarcomere
Child terms with annotated genes: C zone (1); M band (18); H zone (2)
Aspect: cellular component
Evidence codes: IBA biological aspect of ancestor; IDA direct assay; IEA electronic annotation; ISS sequence or structural similarity

Genes annotated directly (6):
- MYL4 (myosin, light chain 4, alkali; atrial, embryonic): is active in, IBA | located in, IEA
- MYBPHL (myosin binding protein H like): located in, IDA (part of cardiac Purkinje fiber; part of myocardium of ventricle) PMID:9130447; IDA (part of myotube) PMID:9841905
- KLHL40 (kelch like family member 40): is active in, IBA | located in, IEA
- PPP1R12A (protein phosphatase 1 regulatory subunit 12A): is active in, IBA | located in, ISS
- MYBPC2 (myosin binding protein C, fast type): located in, IDA (part of myotube) PMID:9841905
- PPP1R12B (protein phosphatase 1 regulatory subunit 12B): is active in, IBA

Genes annotated directly: located in, IEA (6):
- A0A8V0ZUU8
- KAT2B (lysine acetyltransferase 2B)
- LMOD3 (leiomodin 3)
- MYBPC3 (myosin binding protein C3)
- MYL3 (myosin, light chain 3, alkali; ventricular, skeletal, slow)
- UNC45B (unc-45 myosin chaperone B)

Further genes annotated to more specific terms (16):
- DST (dystonin)
- LMOD2 (leiomodin 2)
- ATP2A1 (ATPase, Ca++ transporting, cardiac muscle, fast twitch 1)
- OBSCN (obscurin, cytoskeletal calmodulin and titin-interacting RhoGEF)
- BBS5 (Bardet-Biedl syndrome 5)
- IGFN1 (immunoglobulin-like and fibronectin type III domain containing 1)
- MYOM2 (myomesin 2)
- MYOM3 (myomesin 3)
- A0A8V0YA44
- LRRC39 (leucine rich repeat containing 39)
- SPTBN1 (spectrin beta, non-erythrocytic 1)
- PPP2R5A (protein phosphatase 2 regulatory subunit B'alpha)
- TRIM63 (tripartite motif containing 63)
- MYOM1 (myomesin 1)
- NBR1 (NBR1, autophagy cargo receptor)
- SMPX (small muscle protein X)
